Organism: Mus musculus
Source: Enrichr library MGI Mammalian Phenotype Level 4 2024
Set type: genes associated with a phenotype
Resource: http://www.informatics.jax.org/

Genes (36):
Enpp1 Trim13 Sirt1 ZNF613 Sbspon Stat6 Neat1 Btn1a1 Foxb1 Egfr Dop1a Htatip2 Nxn Brca1 Prl Golt1b Atg7 Gpat4 Tmem237 Sack1h Cav1 Gak Cdkn2c Cdh3 Mrtfa
Mir31 Hr Alkbh1 Inhbb Fam120c Prokr2 Hormad2 Sult1a1 Lalba G2e3 Cfap161

Set: Abnormal Mammary Gland Morphology MP:0000627
